Organism: Homo sapiens
Source: UniBind robust binding sites (part 5 of 10)
Method: ChIP-seq peaks with a well-placed motif match, within 1000 bases of a transcription start site; from most of the collection's experiments

Genes with a site, most supported first, continued:
ENSG00000254853, OOSP4B, MS4A4A, MYRF-AS1, AP003064.2, RNU6-45P, FLRT1, AP000721.2, AP001453.1, FRMD8, MIR612, KLC2, LOC124902694, SLC29A2, MRGPRF, MRGPRF-AS1, FOLR2, LOC401703, ENSG00000238048, PDE2A-AS1, RNF169, ENSG00000279836, ENSG00000279793, ENSG00000250519, LOC107984377,
ENSG00000255547, MMP8, WTAPP1, LINC02552, EXPH5, APOC3, KMT2A, DPAGT1, ENSG00000278215, RNU6ATAC12P, ENSG00000256721, ENSG00000203648, CLEC4E, LINC02367, GPR19, MIR614, GPRC5D, ENSG00000255727, AC007528.1, DNAI7, FAR2-AS1, AC087588.2, YAF2, PPHLN1, ENSG00000257319,
RPL13AP21, BCDIN3D, RNU6-1093P, KRT80, AC023509.3, AC076968.1, RN7SL744P, OR10AE3P, ENSG00000273536, INHBC, ENSG00000287908, AC108721.1, AC026124.1, ENSG00000289283, AC079030.1, PLEKHG7, MIR1827, RNA5SP368, IGF1, MIR3652, FICD, GLTP, GPN3, FAM216A, RN7SL387P,
OAS3, PLA2G1B, ENSG00000286586, TIALD, ZNF140, ENSG00000237637, STARD13-AS, LOC105370185, AL139801.1, SUCLA2, HNRNPA1P29, IPO5, ENSG00000285448, AL137139.2, ENSG00000270632, TEX30, LINC03082, ANG, ENSG00000256385, ABHD4, LINC01551, SLC25A21, FBXO33, KTN1-AS1, ENSG00000258685,
PRKCH-AS2, ENSG00000259142, RPL31P5, MIR548H1, ENSG00000289290, RAD51B, MIDEAS-AS1, FOS, ENSG00000289918, AL161662.1, CALM1, AL139193.1, GPR68, VRK1, LINC01550, BCL11B, ENSG00000225746, LOC124903417, ATP5MJ, BRF1, ENSG00000276141, ENSG00000290399, AC113146.1, AC020658.3, EXD1,
CHP1, PLA2G4F, MAPDA, LCMT2, ENSG00000259595, SLC28A2, AC020891.1, BCL2L10, ARPP19, GCOM1, MYZAP, LOC100289091, RNU4-80P, MTFMT, SKOR1, COX5A, CHRNA3, ENSG00000285667, HAPLN3, AC133637.2, CRTC3, ENSG00000288872, ENSG00000291301, UBE2I-AS1, RNPS1,
ENSG00000260778, ABCA3, ABCA17P, TRIDDENT, U95743.1, SH2B1, AC133550.3, NFATC2IP, ITGAX, AC093520.1, AC026471.4, PHKB, ITFG1, AC007610.2, AC025810.1, SOD1P2, MT1E, RSPRY1, PSME3IP1, ENSG00000259844, CARMIL2, PSKH1, RNU4-30P, TANGO6, HAS3,
IL34, AC009075.1, ZFHX3, CTRB2, CDYL2, KCNG4, ENSG00000261226, ACSF3, ENSG00000262445, RABEP1, GUCY2D, RNU6-862P, ZNF624, AC098850.2, PEMT, SMCR2, ENSG00000263368, ITM2BP1, ENSG00000288923, AC005726.5, PIPOX, RNF135, RDM1, SOCS7, AC006449.1,
MED1, ENSG00000279775, KRT10-AS1, MAP3K14, ENSG00000241788, RNU1-42P, RNU6-826P, MRPL27, EME1, AC021491.3, ENSG00000279606, RNU6-1158P, MIR4736, RAD51C, MIR21, LOC100996660, AC025048.7, MARCHF10, AC005332.1, SNHG20, MCRIP1, ROCK1P1, MIR8078, CBX3P2, DLGAP1-AS5,
AP005900.1, LDLRAD4, ENSG00000279962, AC021549.1, ZSCAN30, ZNF271P, AC011815.1, ENSG00000266984, ENSG00000277907, ALPK2, AC110597.1, TSHZ1, ZNF236-DT, PLK5, AC027307.1, ADAT3, SCAMP4, TLE2, ENSG00000252408, YJU2, ENSG00000280247, CLEC4GP1, ACP5, THSD8, ADGRE5,
ADGRE3, OR10H1, ENSG00000279198, ANKLE1, HMGB3P29, AC008761.2, CIST1, ZNF208, ENSG00000280023, ZNF383, ACTN4, HNRNPL, SIRT2, NFKBIB, FBXO17, AC011455.6, ENSG00000271299, RN7SL34P, ENSG00000268997, CEACAM3, FBXO46, IGFL3, GNG8, AC022154.1, RRAS,
ENSG00000267990, ENSG00000269388, LINC01530, AC010320.3, ZNF528, ZNF528-AS1, RNU6-165P, MYADM, ENSG00000215765, KIR3DL3, ZNF419, ENSG00000268107, TRIM28, RN7SL525P, ENSG00000291325, ENSG00000230515, LOC101929510, RN7SL832P, AC011897.1, WDCP, ENSG00000289567, ASXL2, AC013472.2, AC105398.1, MEMO1,
RN7SL602P, CRIM1, EIF2AK2, ENSG00000235586, CRIPT, CCDC88A, PPIAP64, SMANTIS, RPL37P10, PARTICL, POLR1A, PTCD3, EIF5B, LINC01870, LOC105373514, ENSG00000230690, FHL2, RPL27AP4, WASF1P1, SULT1C4, POLR1B, PAX8-AS1, RN7SL111P, ERCC3, AC068282.1,
ENSG00000232474, ENSG00000229143, LINC01931, ARL5A, ENSG00000236107, CERS6, ENSG00000234350, ERICH2, ATF2, MIR933, AC096649.1, LNPK, OSBPL6, AC093639.2, AC067945.4, STAT4, ENSG00000213946, HECW2, AC011997.1, CARF, WDR12, ENSG00000238285, ENSG00000223433, PLEKHM3, MREG,
SP140, SP110, ENSG00000275157, DRC11, COL6A3, ANKMY1, AC124862.1, AL136531.1, SIRPG, ENSG00000289955, AL356414.1, SHLD1, LAMP5, ACSS1, NINL, ENSG00000283005, ENSG00000226239, AL031668.2, ENSG00000279253, RAB5IF, LOC100419859, ENSG00000231878, LINC02920, ENSG00000280432, KRTAP27-1,
ENSG00000218125, KRTAP7-1, IFNAR2, CLDN14, LOC105369308, ENSG00000237646, ENSG00000270652, ENSG00000235888, AF064860.1, MX2, AP001625.1, ENSG00000237864, IGLV11-55, ENSG00000254240, CCDC117, AC004832.4, ENSG00000229088, MYH9, ANKRD54, AL021707.3, AL021707.5, ENSG00000172912, ST13, SMDT1, LOC101927344,
POLDIP3, AL021391.1, ALG12, CRELD2, KLHDC7B, TADA3, ARPC4, ARPC4-TTLL3, RAB5A, EFHB, RPL15, ARPP21, SCN11A, SNRK, TMEM42, MIR564, RTP3, ENSG00000289043, COX6CP14, IQCF3, MUSTN1, SLMAP, C3orf49, LINC02040, MAGI1,
SLC25A26, MIR1284, RN7SL271P, AC132660.2, ARHGEF28P1, AC106712.1, FCF1P3, ZBTB20-AS3, ENSG00000288667, HEG1, ENSG00000288769, H1-8, GSTO3P, ENSG00000201827, TF, AC010181.2, ENSG00000288585, ENSG00000242390, RNU6-505P, GYG1, RNU6-720P, ENSG00000242908, ENSG00000289409, TOMM22P6, LOC105374191,
LRRC31, LINC00578, AC110992.1, LINC01014, ENSG00000275163, KCNMB3, ACTL6A, CCDC39-AS1, CCDC39, TVP23CP3, ETV5, KNG1, RNU6-858P, AC147067.1, GRPEL1, ENSG00000287778, AC007370.1, STIM2, STIM2-AS1, TBC1D1, KLF3, ENSG00000249216, LOC105374428, GSX2, PPAT,
POLR2B, ENSG00000250642, UGT2B11, UGT2B28, ENSG00000250612, ENSG00000215110, G3BP2, SDAD1, ENSG00000248019, LOC105377329, AC019131.1, DDIT4L, DDIT4L-AS1, MYOZ2, IL21-AS1, RNU6-506P, TBC1D9-AS1, RN7SKP235, OTUD4, DCLK2, MTCO2P9, GLRB, ENSG00000279384, GPM6A-AS1, AC092673.1,
LINC02509, LOC112268472, CLDN22, UFSP2, CFAP96, TLR3, RPSAP70, LINC02114, AC116361.1, AC012640.1, AC010445.1, GOLPH3, RNU6-1079P, AGXT2, ENSG00000250455, ENSG00000248539, PRELID3BP5, EEF1A1P19, SLC60A2P1, RNA5SP184, ENSG00000236068, ENSG00000249352, LINC01333, RNA5SP186, HMGB1P35,
ENSG00000249372, VCAN, MIR583HG, ST8SIA4, ENSG00000289912, LOC124901037, ENSG00000248350, RNU7-34P, LOC102467226, ENSG00000288890, ENSG00000283155, NDUFA2, RN7SL68P, SH3TC2, SH3TC2-DT, RNU6-588P, AC091962.1, AC026688.2, MIR3141, ENSG00000248996, FAM153CP, COL23A1, ENSG00000274716, SERPINB6, GCNT2P1,
EDN1, MRS2, H2BC9, AL031118.1, H2AC13, ZSCAN31, TRIM39, FKBPL, ENSG00000237398, RN7SL26P, TCP11, CDKN1A, GLO1, ENSG00000281969, TREML4, TAF8, ENSG00000289216, RPL7L1, PEX6, SUPT3H, ENPP4, RNA5SP208, SNAP91, LOC100421093, RN7SL183P,
ENSG00000226455, ENSG00000224944, USP45, RNU6-1299P, CD164, AL359711.2, ENSG00000281613, ENSG00000220139, LINC02523, ENSG00000200895, ENSG00000219532, AL049552.1, HECA, ENSG00000237494, AL133260.2, MTRF1L, CNKSR3, LOC101928868, ENSG00000234647, ENSG00000227508, MIR4648, AP5Z1, AC007128.2, COXFA4, AC007029.1,
TAS2R2, AC073333.1, TSPAN13, MACC1, NUP42, OSBPL3, LOC100506236, HOXA3, HOXA11, HOXA11-AS, ENSG00000273961, ENSG00000276496, ENSG00000278334, ENSG00000227014, ADCYAP1R1, ITPRID1, AVL9, AC018645.3, ENSG00000281332, TRGV2, ENSG00000248711, LINC01449, ENSG00000290065, DDX56, BNIP3P11,
ASL, STYXL1, MDH2, STEAP2, ENSG00000278388, ENSG00000236861, DLX5, ENSG00000224448, ENSG00000232445, FAM185A, AC105052.5, ENSG00000229626, ENSG00000180019, ENSG00000275054, CNOT4, ENSG00000228360, ENSG00000271404, ZNF775-AS1, ENSG00000233038, RNA5SP251, MIR548V, ENSG00000254054, REEP4, ENSG00000253535, SCARA5,
AC108449.2, LOC105379350, UNC5D, RPL26P25, DDHD2, AC084024.4, POMK, AC120036.4, AC090186.1, PCMTD1, GYG1P1, STMN2, TPD52, ENSG00000276418, RPL6P23, VIRMA, VIRMA-DT, NDUFAF6, YWHAZ, SLEAR, ENSG00000250929, OXR1, RSPO2, PKHD1L1, AC024996.1,
PVT1, LINC02055, ENSG00000280326, LY6S-AS1, C8orf33, ENSG00000232104, RNU6-246P, ENSG00000274055, RPS11P4, PIGO, PIGO-AS1, MIR1299, ENSG00000232815, ENSG00000290971, AL627230.1, FAM27B, DNAJB5P1, VPS13A, VPS13A-AS1, SLC28A3-AS1, ENSG00000232743, SEMA4D, ROR2, OGN, AL162394.1,
ZNF618, WHRN, ENSG00000230284, AL137024.1, KRT18P67, STRBP, ENSG00000232630, PIP5KL1, FNBP1, AL136141.1, QSOX2, SNAPC4, ENSG00000213212, EHMT1, PNPLA4, LINC01203, ENSG00000235211, PDHA1, EIF1AX, PDK3, DMD, ENSG00000214031, RN7SL785P, VN1R110P, AC231533.1,
PAGE5, ENSG00000252296, NCBP2L, SLC6A14, AC002377.1, SMIM10, MTM1, PLXNB3, TKTL1, TEX28, ENSG00000234620, TTTY14, ATAD3A, SSU72-AS1, SSU72, MIB2, MORN1, RER1, PANK4, TTC34, MFN2, AL096840.2, KAZN, SZRD1, RNU4-28P,
KIF17, NBPF3, ID3, RNU6-1208P, AUNIP, AL033528.2, ZNF683, TRNAU1AP, ENSG00000289291, ZMYM1, ZMYM4-AS1, GNL2, PABPC4, SNORA55, HYI, HYI-AS1, TOE1, AL604028.1, ENSG00000232467, TMEM275, RPL21P24, LINC01562, TMEM59, TCEANC2, MIR4781,
MYSM1, AL592431.1, AC093424.1, ANKRD13C, ANKRD13C-DT, ENSG00000230863, GTF2B, RNU4-59P, MIR137HG, MIR137, MIR2682, ENSG00000230946, HENMT1, AL160171.1, RPS15P1, AL136376.1, RNA5SP56, ENSG00000223804, ENSG00000290569, NBPF15, AC239860.4, RNU1-155P, ENSG00000222788, C1orf56, SEMA6C,
ENSG00000289288, AL589765.4, S100A4, SLC27A3, DPM3, RIT1, MEX3A, FCRL6, PEA15, LY9, PPOX, ENSG00000290115, NDUFS2, ENSG00000289141, OLFML2B, ENSG00000254706, ENSG00000225122, LINC00626, ENSG00000229612, RASAL2-AS1, ENSG00000232750, ABL2, LINC00272, DHX9, ENSG00000287808,
TPR, ODR4, AC092810.3, ENSG00000291068, ENSG00000221406, ITPKB-IT1, FAM89A, DISC1, DISC1-IT1, COA6-AS1, ERO1B, RGS7, KIF26B, ENSG00000278419, RBM17, PFKFB3, LINC00707, ENSG00000285988, ENSG00000230322, RNU6-88P, ENSG00000226209, ENSG00000279029, HSPA8P3, ANKRD26, AL590068.1,
ENSG00000213724, ZNF25, ZNF25-DT, AL137026.1, AC068898.2, ENSG00000227121, NRBF2, HERC4, RUFY2, SLC25A16, ENSG00000213025, MACROH2A2, PSAP, ENSG00000280166, AC063962.1, PLAC9, CERNA2, RPL7AP8, RN7SL644P, NOC3L, ENSG00000235746, BLNK, SH3PXD2A, RPL21P91, PNLIPRP3,
EMX2, RPL17P36, ENSG00000227586, AC068058.1, LRRC56, KCNQ1, OR51H1, OR52J2P, ENSG00000284931, TMEM41B, ENSG00000255463, SWAP70, ENSG00000255040, TPH1, SAA4, MIR3159, MTCH2, CLP1, GLYAT, OR4D9, MS4A14, PTGDR2, TMEM132A, VWCE, CYB561A3,
EML3, SLC3A2, CHRM1, LGALS12, ENSG00000270269, LINC02723, ENSG00000259854, ENSG00000246889, NADSYN1, MRPL48, ENSG00000255409, TMEM126B, ENSG00000254502, LOC101929104, ENSG00000279299, ENSG00000280124, AP003171.1, ENSG00000280167, KDM4D, RNA5SP350, CFAP68, ENSG00000256717, ENSG00000279771, APOA5, TMPRSS4,
IFT46, LOC101929538, ENSG00000279497, ENSG00000289832, ENSG00000287698, ENSG00000276718, U47924.2, AC009533.3, AC009533.4, KLRD1, RPL13AP20, ENSG00000257062, ENSG00000290524, ENSG00000256774, RN7SL38P, SSPN, ENSG00000288971, AMN1, AMN1-AS1, ENSG00000260943, AC025253.2, ENSG00000258352, AC004241.4, AC025154.1, ENSG00000257649,
KRT8, CALCOCO1, STAC3, METTL1, EEF1AKMT3, RPL21P103, AC080011.1, AC078962.1, MIR6502, ENSG00000257336, GLIPR1L1, AC121761.2, OSBPL8, ENSG00000257526, AC089998.4, ENSG00000258224, TMCC3, AMDHD1, RN7SKP11, ENSG00000202249, ENSG00000258230, RPL9P24, AC078874.1, AC007649.1, ENSG00000258359,
FBXW8, TAOK3, AC026367.3, AC004263.2, ENSG00000239881, ENSG00000279087, ENSG00000256292, SLC15A4, ENSG00000255703, ENSG00000233851, LINC00327, LOC124903135, MTIF3, USPL1, DNAJC15, TARDBPP2, SSR1P2, ENSG00000223880, KCTD12, RPL7P44, AL160159.1, STK24, ITGBL1, MIR1267, ENSG00000236053,
RNASE3, AL161747.2, TRAJ54, TRAJ53, TRAJ24, TRAJ23, AC243965.2, MRPL52, RBM23, ENSG00000237054, TM9SF1, ENSG00000288820, STXBP6, RPL12P5, AL139099.1, FRMD6, RNU6-301P, GNG2, LGALS3, ENSG00000271180, ENSG00000258892, ENSG00000258989, PLEKHG3, ENSG00000214759, RPL21P7,
GARIN2, AC004974.1, FLVCR2-AS1, ENSG00000258774, ATXN3, OTUB2, AL121612.1, AL133467.2, ENSG00000289278, RTL1, MIR379, GPR132, RPL5P32, ENSG00000260159, ENSG00000259300, NOP10, LPCAT4, LINC02345, EIF2AK4, ENSG00000259389, TYRO3, AC073657.1, TMEM62, EIF3J, AC051619.4,
BLOC1S6, ENSG00000260170, CEP152, ENSG00000259700, SLC27A2, AC090971.1, AC068726.1, C2CD4A, MIR6085, TRIP4, ENSG00000259635, SNORA24B, AC116913.1, RPL4, SMAD3-AS1, CORO2B, ENSG00000289998, AC009269.3, NEO1, PPIAP46, AC105020.6, FDPSP9, ENSG00000259692, SH3GL3, PDE8A,
ENSG00000260275, RNU6-132P, SLCO3A1, FAM169BP, DECR2, RAB40C, HAGH, FAHD1, LINC02124, C16orf96, AC023830.2, ENSG00000140650, ENSG00000258186, ENSG00000291073, USP31, CCNYL7, LAT, ZNF747, ZNF747-DT, ENSG00000261459, RPL7L1P16, ZNF688, AC002310.2, AC135050.1, ZNF668,
ZNF646, ENSG00000261092, CYLD-AS1, ENSG00000260549, ENSG00000291105, CETP, CCL22, ENSG00000261144, ENSG00000280214, AC126773.3, RNU6-23P, RPS27P26, HCCAT5, ADAD2, SLC22A31, ZNF778, DBIL5P, RNA5SP434, ENSG00000263219, ENSG00000215067, CLEC10A, ASGR1, TRIM16, ENSG00000263870, AC104564.5,
TMIGD1, AC130324.3, ENSG00000263369, ENSG00000290975, LIG3, AC015911.3, AC015911.2, ENSG00000276755, PIP4K2B, PGAP3, ORMDL3, MIR6884, KRT17, NKIRAS2, DNAJC7, PSMC3IP, AC067852.5, ENSG00000267595, ENSG00000291018, PNPO, ENSG00000234494, CBX1, LOC124900395, ENSG00000248895, CCDC182,
AC005962.1, ENSG00000290039, WFDC21P, CYB561, TACO1, DDX5, AC007448.3, LINC02003, ENSG00000239607, AC015802.3, SNORD1A, AC127496.3, AC127496.5, HEXD, LPIN2, LINC01892, AP001094.2, AP005432.2, PPP4R1, ENSG00000263627, IMPA2, MC5R, RPL34P32, ENSG00000243925, ENSG00000271238,
ENSG00000289619, AC011815.2, AC055840.1, MBD1, LOC124904382, CCBE1, SERPINB7, AC068112.1, AC005909.2, ENSG00000265261, WDR18, CNN2, POLR2E, BTBD2, MIR1227, RNU6-993P, SMIM44, DOHH, AC005954.2, ZFR2, MAP2K2, MIR4746, RPL36, CLPP, AC011491.3,
ENSG00000269546, CAMSAP3, MIR6792, ZNF699, ENSG00000279807, AC008543.4, AC024075.1, NIBAN3, RAB3A, AC005759.1, JUND, ELL, TSSK6, NDUFA13, ENSG00000258674, ENSG00000259242, ZNF506, ENSG00000267581, ENSG00000269107, ENSG00000283201, AC011524.2, LINC00906, AC002128.2, HAMP, ZBTB32,
PRODH2, LINC01535, RPS16, ENSG00000269588, ENSG00000269460, HIPK4, PAFAH1B3, CEACAM8, ETHE1, ZNF227, RNU6-611P, ENSG00000242675, IGFL2-AS1, AC008622.2, CARD8-AS1, ENSG00000268518, TMEM277P, ETFB, ENSG00000269580, RPL9P33, ZNF350, ZNF611, ENSG00000189348, ENSG00000279063, ENSG00000267145,
ZNF17, ENSG00000268230, AC093390.2, ENSG00000225642, AC106875.2, GACAT3, WDR35, WDR35-DT, AC009411.1, AL133247.1, SLC30A6, SLC30A6-DT, RNU6-1116P, MAP4K3, MSH2-OT1, ENSG00000201010, RNU4-49P, AC008280.3, EML6, ENSG00000290118, LOC105374780, LINC01829, DNAAF10, INO80B, INO80B-WBP1,
IMMT, AC009309.1, AC007271.1, ACOXL-AS1, RNU6-259P, MAP3K2-DT, RN7SKP103, MIR128-1, QTMAN-AS1, ENSG00000231079, MTND5P30, MTND4P28, CYTIP, SCN2A, XIRP2, RNU7-148P, ENSG00000213160, TLK1, RPL21P31, DNAJC10, DUSP19, ENSG00000276828, NIF3L1, AC007279.2, RAPH1,
NDUFS1, EEF1B2, AC079610.2, CATIP-AS1, ENSG00000288819, ENSG00000228909, DAW1, ENSG00000183514, LINC01807, RNY4P19, RNU1-31P, AC124861.1, CAPN10, CAPN10-DT, AL117335.1, AL353612.1, AL109837.2, AL050320.1, FLRT3, ENSG00000236388, SACK1C, EPB41L1, ENSG00000232406, HNRNPA3P2, BLCAP,
ARHGAP40, LPIN3, MIR6812, RNU6-497P, ENSG00000197670, AL160410.1, ENSG00000225978, HAR1B, ENSG00000274915, BTG3, AL157359.1, LINC00161, KRTAP8-1, SYNJ1, PAXBP1-AS1, LINC01426, ETS2, AP001619.1, WDR4, LINC01679, HSF2BP, RRP1B, RNU6-859P, PFKL, KRTAP12-3,
PSMA6P3, ENSG00000231004, GUSBP11, ENSG00000290440, SLC2A11, AP000350.5, MIATNB, GAL3ST1, PES1, TCN2, Z95114.4, AL022313.4, GGA1, PDGFB, MIURF, ATP5MGL, ENSG00000228807, CNTN4, ARL8B, EDEM1, AC026202.3, AC026202.1, AC066585.1, CSTBP1, ENSG00000287059,
MIR4270, ZNF385D-AS1, LINC00692, CTNNB1, KIAA1143, KIF15, ENSG00000226933, FAM240A, ENSG00000238013, SPMIP3P1, SPINK8, ENSG00000285416, MIR4271, ENSG00000280003, PBRM1, ENSG00000243696, AC097358.2, RNU6-483P, RNU2-10P, RN7SL482P, SHQ1, ENSG00000241738, LINC01990, IFT57, CIP2A,
DZIP3, C3orf85, LOC105374041, UPK1B, GSK3B, GSK3B-DT, ENO1P3, ACAD9-DT, TPT1P3, ATP1B3, DIPK2A, ENSG00000244668, MME, PLCH1, ENSG00000239706, GFM1, PPM1L, ENSG00000260572, ZMAT3, ENSG00000240429, KLHL6, LIPH, ENSG00000288794, CLDN1, CCDC50,
ENSG00000233058, LINC01968, TM4SF19, ENSG00000273331, CFAP184-OT1, ENSG00000261761, AC097451.1, GABRA4, NIPAL1, CNGA1, AC104066.4, LNX1-AS2, IGFBP7-AS1, RPL17P19, ENSG00000236562, UGT2A3, ENSG00000249956, ENAM-AS1, LINC02499, ANXA3, AC092542.1, LOC100419739, STPG2, TSPAN5, ENSG00000249065,
ENSG00000251636, AC096577.1, SEC24B, CASP6, LINC02502, LINC00613, LINC02276, INPP4B, AC097658.3, ENSG00000248552, RPL9P16, LINC01262, ENSG00000279125, CMBL, AC026785.2, ENSG00000249359, GUSBP1, AC025475.1, MROH2B, ENSG00000285831, AC025175.2, ENSG00000240535, IL6ST, LINC02230, HMGCR,
AC008897.2, VCAN-AS1, ENSG00000250162, AC093206.1, PRELID3BP8, ENSG00000279118, GDF9, UQCRQ, ENSG00000229738, FAM13B, ENSG00000246323, KIF20A, KDM3B, SLC35A4, IK, MIR3655, VTRNA1-2, PCDHA7, AC244517.4, PCDHB9, PCDHB15, TAF7, ENSG00000288095, RNF14, DPYSL3,
AC011337.1, MIR1294, GEMIN5, DOCK2, LOC100128059, SH3PXD2B, AC008632.1, HK3, ENSG00000280161, AL512308.1, AL392183.1, ENSG00000272277, RPS25P7, AL139807.1, ENSG00000278102, AL158198.2, KIAA0319, H3C9P, HCG11, AL021807.1, H2BC14, H2AC14, HCG15, OR2H2, DDX39BP2,
RN7SL353P, MCCD1, RPL15P4, APOM, BAG6, SNORD52, HLA-DMA, ENSG00000248993, TAPBP, GRM4, FANCE, LOC105375050, SREK1IP1P2, SOD1P1, COL21A1, SPTLC1P3, AL035467.2, RIMS1, ENSG00000218459, AL356277.2, ENSG00000220131, AL157378.1, UFL1, ENSG00000233797, FOXO3,
ENSG00000226440, SERINC1, ENSG00000279114, HEY2, RPL21P67, EEF1A1P36, SNORD100, LOC124901407, RPSAP42, HEBP2, ENSG00000215878, ENSG00000286452, ENSG00000232618, ADAT2, LRP11, RNU6-300P, SYNE1-AS1, ENSG00000288520, ENSG00000233044, SYNJ2, ENSG00000292246, AL445307.1, AL133538.1, CCR6, RNU6-218P,
AC004160.1, THSD7A, AGMO, ENSG00000236318, GIRGL, PDE1C, BBS9, AC009531.1, TRGJP1, CFAP144P1, VPS41, PPIA, UPP1, CCT6P1, CCT6A2P, ENSG00000230295, PMS2P7, STAG3L3, ENSG00000277072, ENSG00000289346, ENSG00000290833, RPL10P11, CDK6, SAMD9L, PON1,
TECPR1, AC005071.1, LINC01007, CUX1, SYPL1, ENSG00000290116, LOC105375440, AC004014.1, ST7-AS1, ENSG00000273571, ENSG00000273596, ENSG00000288635, AC006364.1, ASB15, LOC100420864, MIR3654, AC083862.3, ENSG00000289600, ENSG00000234658, TRBV11-3, CLCN1, ENSG00000271664, PRKAG2-AS2, AC006003.1, ENSG00000253887,
FAM86B1, ENSG00000254917, ATP6V1B2, AC021613.1, PDLIM2, PBK, LOC100130612, RPL36AP32, AC104393.1, MTCYBP20, MTND6P20, RNU6-295P, LOC105375840, RAB2A, ENSG00000251396, LACTB2-AS1, ENSG00000289242, ENSG00000253401, ENSG00000253553, CIBAR1-DT, RPS4XP10, NCALD, CTHRC1, DCSTAMP, AC016405.1,
AC135166.1, ENSG00000200304, LOC101927798, ZFP41, ENSG00000264668, SPATC1, GLIS3, IFNWP19, AL451137.2, DCAF12, VCP, ENSG00000233111, ENSG00000279706, CCDC180, COL15A1, ENSG00000270412, COL27A1, DAB2IP, PTGS1, PDCL, ENSG00000261094, ENSG00000286718, DENND1A, OLFML2A, PPP6C,
AL356481.3, FAM78A, NTNG2, BX649601.1, ENSG00000274356, ARRDC1-AS1, MIR602, RPS6KA3, ENSG00000289127, ENSG00000226641, ENSG00000233033, LOC124900502, CCDC22, ENSG00000230216, ENSG00000276897, MIR6895, INGX, HDAC8, ENSG00000285547, CHMP1B2P, TSPAN6, NRK, CLDN2, MIR505, LDOC1,
SPANXA2-OT1, CSAG1, BGN, ENSG00000229163, LINC00278, ENSG00000239893, KDM5D, KDM5D-DT, AL645608.1, ENSG00000227775, ENSG00000287828, THAP3, EIF2S3P1, PDPN, AL357873.1, FBXO42, CROCC, KLHDC7A, CDA, AL590609.3, H3P1, ZNF593, RPL17P9, AL354919.1, KPNA6,
TXLNA, MTMR9LP, ENSG00000290045, HDAC1, FHL3, ENSG00000229213, ENSG00000290111, ENSG00000272145, RNA5SP46, KIF2C, ENSG00000281112, COX7BP4, ENSG00000225779, STIL, RNA5SP48, ENSG00000224680, EEF1GP7, RNU2-30P, DIO1, RNA5SP49, ENSG00000231622, DNAJC6, IL23R, DEPDC1-AS1, FUBP1,
ENSG00000240520, EPHX4, EVI5, CYB561D1, GNAT2, C1orf162, OLFML3, DENND2C, SIKE1, AL049825.1, FCGR1BP, ENSG00000289321, PRUNE1, TUFT1, AL365436.2, LCE6A, AL513523.4, NUP210L, TPM3, CKS1B, AL162734.1, CD1C, CD244, NR1I3, CCDC181,
SERPINC1, BRINP2, ENSG00000213058, KIAA1614-AS1, NCF2, ZNF281, AC096677.2, TIMM17A, ENSG00000226330, ELK4, ENSG00000237074, ENSG00000236911, ENSG00000284237, SNORA16B, ENSG00000235182, AL358452.1, AL360013.2, LBR, SDE2, ENSG00000289341, ENSG00000224834, ENSG00000237193, ENSG00000279306, RNA5SP162, ENSG00000229228,
MAP3K21, TOMM20, SNORA14B, ENSG00000227962, AL359921.2, SMYD3-AS1, RNU6-1283P, AL390728.6, GCSAML, OR2T1, DIP2C-AS1, LARP4B, LINC00705, TASOR2, FBH1, ENSG00000236420, AL353586.1, ENSG00000278830, LOC105376478, ENSG00000289898, ENSG00000233387, ELOBP4, CCNYL2, ZNF239, CEP164P1,
TMEM273, AC036101.1, RNU2-72P, RHOBTB1, LOC107984236, RPL26P29, AL596223.2, ENSG00000235645, ENSG00000270808, ZSWIM8, VDAC2, AL731575.1, KCNMA1, DPY19L2P5, RPS7P9, RNU6-441P, GRID1-AS2, ENSG00000281974, MIR4678, ENSG00000237205, LIPM, LIPA, IFIT5, LINC01375, ENSG00000234724,
RPL21P90, OGA, CYP17A1, TAF5, SLK, ENSG00000289744, LOC102724351, MIR4483, GRK5, SEC23IP, FANK1, ENSG00000287326, PPP2R2D, TUBGCP2, ZNF511, ZNF511-PRAP1, PRAP1, AC137894.3, TSPAN32, C11orf21, RPL26P30, RDXP1, OR52B6, HPX, ENSG00000271758,
ADM, AMPD3, LOC124902629, TEAD1, RASSF10, RRAS2, SOX6, ENSG00000213785, SERGEF, ENSG00000256282, ENSG00000254453, FIBIN, AL078612.1, AC018716.2, ATG13, HARBI1, RN7SL652P, ENSG00000290402, GTF2IP11, OR8H2, RN7SL605P, OR5AZ1P, AP001652.1, ENSG00000255331, MS4A7,
RPLP0P2, POLR2G, AP006333.1, MAP4K2, MAJIN, MAP3K11, RELA, RELA-DT, AP006287.2, PPFIA1, LINC01537, ARAP1-AS2, ENSG00000231726, ENSG00000256189, ENSG00000255136, AP003119.1, LINC02728, SYTL2, C11orf97, SESN3, ARHGAP42-AS1, BIRC3, CASP5, CASP1P2, ENSG00000254811,
FDX1, POU2AF3, ENSG00000252870, LOC124902826, SIDT2, C2CD2L, ENSG00000244641, OR10S1, TMEM218, ENSG00000289631, ENSG00000149557, AP000821.1, TIRAP-AS1, LINC02725, SENCR, ARHGAP32, ENSG00000256948, ENSG00000236908, FERRY3, RAD51AP1, LINC02443, RN7SL391P, AC006064.1, CLEC4C, CLEC12A,
CREBL2, RN7SKP134, PTPRO, ZKSCAN7P1, AEBP2, SOX5, SNORA75, KANSL2, DNAJC22, ENSG00000257531, ENSG00000271018, AC068987.3, KRT4, ENSG00000274817, ENSG00000277129, TMEM198B, AC034102.7, MYO1A, AC025423.1, PTPRB, TPH2, ENSG00000258077, ENSG00000257839, AC138331.1, ENSG00000257875,
NTS, LOC100287355, FAM149DP, AC078916.1, AC063948.1, ENSG00000257193, RN7SL769P, BRAP, RPS15AP32, CFAP73, HRK, RNU4-2, HPD, ENSG00000280354, AC025160.1, SAP18, MIPEPP3, LOC101928764, TNFRSF19, MTMR6, ENSG00000232162, RNU6-63P, MTUS2-AS2, ENSG00000236258, ENSG00000289617,
AL139081.1, LINC00547, EPSTI1, ENSG00000237361, SPRYD7, ENSG00000237849, LINC00364, LINC00393, UCHL3, LMO7, RNY3P7, EDNRB, ENSG00000229249, ENSG00000233549, UBAC2, ASNSP3, RNU1-24P, FGF14, NALF1, AL353704.1, AL356740.3, LINC00452, ENSG00000287515, OR4K5, ENSG00000238344,
RNASE10, TRAV19, ENSG00000240131, AL135999.3, ENSG00000270618, CTSG, MIR4307HG, ENSG00000286479, SYF2P1, RN7SL1, RNU6-539P, FERMT2, ENSG00000285774, SOCS4, WDHD1, SNAPC1, RHOJ, EIF1AXP2, ARG2, ZFYVE26, SRSF5, GTF3AP2, SIPA1L1, ZFYVE1, RBM25,
ENSG00000258813, BBOF1, ENTPD5, LINC02328, AL121768.1, CHGA, GON7, RPL23AP10, AL162151.1, LOC124903420, LINC02314, LINC02323, KLC1, AL132712.1, IGHV3-57, AC026495.1, GOLGA6L2, SNORD115-21, AC022613.3, ARHGAP11B-DT, ARHGAP11B, MIR211, ARHGAP11A, MIR4510, RASGRP1,
ENSG00000175779, RNU6-554P, EIF3J-DT, ENSG00000259354, AC066612.2, SECISBP2L, AHCYP7, MIR7973-1, MIR7973-2, CCPG1, PIERCE2, MIR190A, HACD3, AC011939.2, ENSG00000259457, ENSG00000260173, ENSG00000273025, AC103874.1, ENSG00000280309, ENSG00000277718, MORF4L1, ABHD17C, AC023302.1, AGBL1, ENSG00000261549,
ANPEP, FES, LOC105371006, ENSG00000259320, MEF2A, ENSG00000219027, PTX4, MEIOB, MLST8, PRSS41, ZNF213, ZNF213-AS1, CORO7-PAM16, CORO7, ENSG00000285567, AC007014.1, AC010401.2, RNU7-125P, NTAN1, ENSG00000279620, SMG1, UQCRC2, AC092119.2, CDR2, CDR2-DT,
SCNN1B, AC008915.1, LOC124900376, CLN3, ENSG00000261832, SULT1A2, SPNS1, ENSG00000261067, ENSG00000291188, QPRT, ZNF689, ENSG00000289491, LINC01566, ENSG00000290413, LOC100421259, ENSG00000259821, ABCC12, BRD7, AC007493.2, LOC102723323, TOX3, RPL31P56, ENSG00000228695, CES1P1, NUDT21,
ADGRG1, CFAP20, ENSG00000260927, AC018557.3, FBXL9P, TMEM208, CYB5B, SNORA62, AC012184.1, CMTR2, ENSG00000261348, LINC01572, RPSAP56, AC009120.2, RNU6-237P, RFWD3, TMEM231, LINC02125, MAF, LINC01228, RNU6-1191P, AC009148.1, LOC101928417, IRF8, LOC128462377,
ENSG00000200084, DBNDD1, GEMIN4, GGT6, ENSG00000262495, LOC339166, ENSG00000285471, TEKT1, ELP5, CTDNEP1, FGF11, AC113189.1, ZBTB4, ENSG00000181222, SNORA48, ENSG00000262492, RANGRF, RNU7-43P, AC087501.1, AC022596.2, SMCR5, AC004448.5, ENSG00000232889, DHRS7B, ENSG00000266527,
RSKR, AC005726.1, AC005562.1, ENSG00000248121, ENSG00000290395, ENSG00000264174, AC015849.3, GRB7, NR1D1, KRT12, GAST, DUSP3, CFAP97D1, ENSG00000261514, LOC124904009, PRAC2, MIR3185, ENSG00000273750, ENSG00000277542, ENSG00000249176, COIL, MSI2, LINC01999, INTS2, RNU6-288P,
ENSG00000125695, ENSG00000270714, ENSG00000291117, PITPNC1, AC005837.4, LINC01987, AC087741.2, AC127496.2, BAIAP2-DT, CEP131, LOC124900407, ENSG00000277447, MYL12B, LOC100422274, SLC25A51P2, ENSG00000267480, CEP76, PSMG2, AC027449.1, AC009835.1, AC100778.2, ENSG00000266997, RN7SL310P, C18orf54, STARD6,
LOC105372146, NETO1, AC009704.3, BSG, MED16, RNU6-9, PWWP3A, AC005594.1, DPP9, ZNF358, PNPLA6, XAB2, PET100, ENSG00000268400, AC092316.1, AC011511.3, RAVER1, AC114271.1, ZNF442, MIR6515, CYP4F36P, ENSG00000267517, MED26, ENSG00000141979, SIN3B,
AC020913.1, MIR3189, SSBP4, ENSG00000266904, ZNF56P, LINC01858, AC008991.1, FAM187B, KIRREL2, CAPNS1, ZFP14, ENSG00000266973, ZNF527, ENSG00000267748, MAP3K10, CYP2T1P, CYP2B7P, CYP2S1, B9D2, TEX101, ENSG00000267348, MIR642A, MIR642B, ENSG00000268879, ZC3H4,
ENSG00000259108, CYTH2, LOC105372430, SULT2B1, ENSG00000268669, PRR12, PPP2R1A, HMGN1P32, ENSG00000243494, GARIN5B, TMEM190, AC020922.3, ENSG00000268379, ZNF256, ERVK3-1, MYT1L, ENSG00000232979, GRHL1, AC104794.2, NOL10, AC092687.2, RNU7-176P, MYCNUT, RNA5SP86, KIF3C,
NRBP1, AL133243.2, CRIM1-DT, LINC03063, ENSG00000289003, CFAP36, ENSG00000285673, LINC01805, ENSG00000226756, ENSG00000235035, ENSG00000289463, HK2-DT, ENSG00000214429, CTNNA2, IGKV1-27, ENSG00000236750, ENSG00000271569, LIPT1, ENSG00000273155, SNORD89, LOC124900520, MRPS9, AC011753.2, LOC124907871, RABL2A

Transcription factor: CEBPB (CCAAT enhancer binding protein beta)
